# Polyomavirus Infections

Organism: Homo sapiens
Source: Enrichr library DisGeNET
Set type: genes associated with a disease
Resource: https://www.disgenet.org

Genes (10):
ATM, CCL4, GPR179, RASSF1, IL15, IFNA2, IL18, CDKN2A, HGF, CCL11
